# CDX4 (caudal type homeobox 4)

Organism: Homo sapiens
Source: ChEA3 tissue library, other lower GI
Content: genes co-expressed with the factor in samples of this tissue

Co-expressed genes (300):
RP11-428G5.6, RP11-12L8.2, AC006026.12, ANKRD26P2, OR13D2P, SEPTIN14P21, AC010655.1, WARS2P1, RPL17P12, RP3-364H10.1, LL0XNC01-220B11.1, RP11-551G24.3, RP11-124D2.1, OR14C36, TYRL, LYPLA1P2, VN1R25P, OR4Q1P, RP11-496B10.1, CBX1P4, OR2M3, RP11-403B2.10, PRELID3BP5, TRAJ60, RP11-380D15.2,
PCBP2P3, RP11-349A22.3, OR5AK3P, RP6-204F4.2, MS4A13, MRPL48P1, LHX1, WARS1P1, ZKSCAN8P2, ADAM24P, RP11-96K14.1, AC171558.1, HNRNPA1P58, OR13C2, RP11-1378G18.1, RP11-113D19.9, MTCO1P54, IGKV6D-41, RP11-445P19.2, AL050303.11, PRELID3BP1, CTC-425K20.1, HMGN1P9, CTD-2356P16.6, OR8R1P,
SDAD1P3, RP1-72E17.2, RP11-38O23.3, THSD4, RP4-733B9.1, SLC25A3P1, RP11-1109M24.7, NF1P1, GLYCAM1, FAR2P2, RP11-341G5.2, RPS12P24, DEFB103A, RP11-431K24.2, ARHGAP42P1, SIX1, SLC5A8, RP5-930J4.5, SCP2D1, CTD-2014N11.3, FABP5P12, TRAJ9, AP000438.4, VHLL, EBLN1,
SIX6, LYZL1, TRAV35, OR5BH1P, THEMIS3P, AC016700.6, AGTR2, KRTAP8-2P, RP11-652G5.2, CCNB1IP1P2, SPTSSB, THUMPD1P1, RP11-294C11.3, AP000936.5, KATNBL1P6, HIGD1AP5, NAMPTP3, OR7E11P, ZAR1L, KRTAP13-1, DPPA5, KLF8P1, RP11-524L6.4, ELOCP21, RP11-545J16.1,
OR51A7, TRAJ36, RP4-735N21.1, RP11-1O2.2, CFAP43, GRIA2, RP11-220H4.2, OR2T10, YWHAEP4, DTHD1, FGF20, BNIP3P7, TRBV15, RPL7P22, CBX3P8, HOXA13, CFAP70, SALL4P2, CTB-14A14.2, CLIC4P3, RP11-12D5.6, AC063976.2, RLN3, RP11-476M19.1, OR6R1P,
TSEN2P1, RPS20P25, RP11-25P11.2, XXBAC-BPG637J10.3, RP11-574M7.2, RP11-810K23.9, RP11-803B1.3, RP11-972P1.8, LYZL6, RP11-96J19.4, RP11-366M4.14, AC092170.1, CUL4AP1, RCBTB2P1, FAM216B, MEMO1P3, RP5-1033H2.1, RP11-463M16.5, AC005237.2, KRTAP4-11, AC093084.1, OR52B2, MBD3L5, RP11-986E7.2, RP11-174C7.3,
CTSLP4, DEFB103B, CTD-2293H3.3, RP1-52D1.1, OR4S1, KB-1410C5.1, CTC-429C10.7, RP5-981L23.2, OR2A15P, MTCO3P2, OR7E116P, POTEB2, AC112220.2, TRBJ1-1, RP11-316J7.4, RP11-550C4.4, OR14L1, OR2L1P, ZNF519P1, RP11-134G8.2, SPATA18, ERICH3, GAGE12E, ZNF705CP, VN2R10P,
UBE2V1P5, CYP4F62P, TRAJ3, RP11-316E14.2, MTND4P33, ARL5AP4, PTPRT, RAD51AP2, AC008984.6, C11orf98P1, RP11-35D5.4, RP11-758M4.3, RP11-697G4.4, MARK2P14, RP11-680E19.2, OR2T4, RP11-405F3.2, OR5H15, RP11-106M3.5, RP11-810K23.10, RP11-413E1.2, GET1P1, TRAV36DV7, RP11-108N13.1, TRBV26,
ITGA4, RP11-281P11.1, RP11-810O3.2, GJA10, RP3-366N23.4, RPS23P4, DNAI4, AP002530.2, BHLHE41, RP11-438F14.10, RP11-448N3.1, RSPH4A, RBMX2P4, KCNA3, UBTFL6, METTL15P3, RP1-199H16.6, RP11-715I4.1, AC068831.12, NAMPTP2, ANAPC1P1, MTND6P24, RP11-544H14.1, SLCO1B7, AC139085.2,
TCP11X2, RP5-1055C14.6, GMNC, MTCO3P20, TRAV16, DNAH12, TRIM51, CTD-2117L12.3, RAB6D, AC108059.2, CKS1BP5, SLC16A12, RPL17P2, RP11-561C5.7, SH3GL2, RP11-408I18.9, NPVF, DNAJC19P4, ADAM20P3, RP1-142F18.2, GPR32P1, RARRES2P2, IGLVIV-66-1, OR5T2, OR6C71P,
PRR21, RP1-92C4.1, RP11-272G22.3, TMEM97P1, TRAJ37, RP5-1092L12.2, NAP1L2, XXBAC-BPG34I8.3, GTF3AP1, CFAP91, AC006994.3, RPL31P56, AC010731.4, KRTAP4-2, OR52E1, RP11-313I2.10, TRIM60P16, TRIM77, VN1R33P, GRM3, RP11-215H18.5, SDR42E1P1, RAC1P8, OR5M9, IL5RA,
AC009477.7, AC009500.2, AC018880.1, ARAFP3, BCAS2P3, BOLA3P2, C1QL1P1, CBX1P5, CTB-10G5.1, CTD-3187F8.12, FTLP18, KRTAP13-5P, KRTAP20-1, LELP1, MAGEB6B, MORF4L1P6, MTND5P41, NMS, NTF6B, OR10AF1P, OR12D1, OR1M4P, OR4A16, OR4A45P, OR4K12P
